Increased corneal curvature
Homo sapiens, Human Phenotype Ontology gene annotations

An increase in the degree of curvature of the cornea compared to normal.

Identifier: HP:0100692
Synonyms: Steep corneal curvature
Parent terms: is a Abnormality of the curvature of the cornea
Child terms with annotated genes: Keratoconus (144); Keratoglobus (4)

Genes with this phenotype in their diseases (5):
- VSX1 (visual system homeobox 1): Posterior polymorphous corneal dystrophy (ORPHA:98973, occasional)
- ZEB1 (zinc finger E-box binding homeobox 1): Posterior polymorphous corneal dystrophy (ORPHA:98973, occasional)
- COL8A2 (collagen type VIII alpha 2 chain): Posterior polymorphous corneal dystrophy (ORPHA:98973, occasional)
- OVOL2 (ovo like zinc finger 2): Posterior polymorphous corneal dystrophy (ORPHA:98973, occasional)
- GRHL2 (grainyhead like transcription factor 2): Posterior polymorphous corneal dystrophy (ORPHA:98973, occasional)

Further genes annotated to more specific terms (142):
LCA5, ABCA4, RLBP1, RPE65, ANTXR1, AP1B1, BEST1, ALOX12B, IFT140, RNU6-8, AHR, BBS1, ARL2BP, CRB1, CNGA1, TULP1, HRAS, GLI3, TUB, IFT43, MAK, RHO, MIR184, ARL6, IFT172,
ZNF513, KCNJ13, MERTK, PRPF31, CNGB1, BBS2, SAXO6, TMEM216, COL3A1, TUBA3D, IMPG2, LRAT, ALOXE3, RNU6-1, PRDM5, ITPR1, ASPRV1, PRCD, NRL, RNU6-9, AHI1, PDE6B, FSCN2, CC2D2A, NR2E3,
USH2A, PROM1, SCAPER, CA4, USP45, GUCA1B, FAM161A, IDH3B, KIZ, RD3, NR2F1, CFAP418, PRPF6, PDE6A, ARL3, IQCB1, DHDDS, SAG, COQ8B, LIPN, NMNAT1, HKDC1, PRPF3, ABCA12, EYS,
DHX38, NEK2, IDH3A, LRRC8C, IFT88, CFAP20, TUBB4B, CYP4F22, CEP290, OTX2, TOPORS, GDF6, PIEZO2, IMPG1, FSD1L, RP1, PDE6G, RGR, PCYT1A, OFD1, SDR9C7, RP2, RDH12, KIAA1549, RP9,
CRX, CDHR1, ROM1, SPATA7, ZNF469, SULT2B1, RPGRIP1, SNRNP200, SLC2A10, RNU6-2, RBP3, AGBL5, AIPL1, RPGR, ARHGEF18, TTC8, IMPDH1, TGM1, REEP6, CLN3, HGSNAT, ALMS1, SLC7A14, CLRN1, PRPF8,
GUCY2D, RNU4-2, CABP4, NIPAL4, NRAS, CERKL, PRPF4, RP1L1, PRPH2, SEMA4A, ZNF408, GNB5, LMX1B, PCARE, PLOD1, KLHL7, POMGNT1
